# insulin-like growth factor I binding

Organism: Xenopus tropicalis
Source: Gene Ontology annotations
Aspect: molecular function
Evidence codes: IBA biological aspect of ancestor; ISS sequence or structural similarity

Binding to insulin-like growth factor I.

Genes annotated directly (4):
- igfbp4 (insulin like growth factor binding protein 4): enables, IBA
- igfbp1 (insulin like growth factor binding protein 1): enables, IBA
- igfbp5 (insulin like growth factor binding protein 5): enables, IBA
- igfbp2 (insulin like growth factor binding protein 2): enables, ISS; IBA

Identifier: GO:0031994
Synonyms: IGF-I binding
Parent terms: is a insulin-like growth factor binding
